mmu-miR-146a-5p
Mus musculus, RegNetwork

Targets (366):
1700019A02Rik, 1700102P08Rik, A130010J15Rik, Aard, Abl2, Acot4, Actr3, Adgrb3, Adss, Aff2, Aggf1, Ahctf1, AI646023, AK129341, Ank2, Ankrd13c, Ankrd69, Ap4e1, Aplp2, Appl1, Arhgap17, Arl5b, Asgr1, Asph, Ate1,
Atf2, Atg101, Atl3, Bahcc1, Banf1, BC003266, BC026585, Bcorl1, Bivm, Blm, Caap1, Cachd1, Calcrl, Camta1, Cask, Casz1, Cbfa2t2, Ccdc93, Ccna1, Cd207, Cd79b, Cdh10, Celf2, Cep152, Cfap263,
Chd1l, Cimip2b, Clcn4, Cmas, Cmpk1, Cnot1, Cntfr, Cntln, Cntn1, Col12a1, Cops8, Cracd, Csf1r, Csnk1g2, Csprs, Cxxc4, D030056L22Rik, Dapk2, Dbx2, Dcaf10, Dcaf12, Dcx, Dele1, Deptor, Desi2,
Dhx15, Dio2, Dlgap1, Dnah14, Dnal1, Dot1l, Dtna, Dzip3, E130308A19Rik, Ednrb, Ehf, Eif4g2, Eif5a2, Eif6, Elavl1, Eny2, Erg28, Esrrg, Fabp5, Fam219a, Fam234b, Fas, Fbxo38, Fbxw2, Fcsk,
Ffar3, Flna, Foxj3, Ftdc1, Gad2, Galnt12, Gda, Gdnf, Gipc1, Gm5111, Gosr1, Gosr2, Gpatch2l, Gpr101, Gpr21, Gria3, Grik4, Grm3, Hesx1, Hif1a, Hipk1, Hivep3, Hjv, Hmbox1, Hnrnpa3,
Hnrnpd, Hormad1, Hoxa5, Hsd3b1, Ifng, Igf2bp1, Ino80d, Inpp5j, Irak1, Irak2, Ist1, Ivns1abp, Jazf1, Kank1, Kcnd3, Kcnip4, Kcnmb4, Kctd15, Kdm2b, Kir3dl1, Klf4, Kpna6, Ky, Lactb, Ldaf1,
Lin7a, Lipa, Loricrin, Lrrc15, Lrrc8d, Lsm10, Lsm11, Lyzl6, M6pr, Macrod2, Maff, Magee1, Marchf6, Mb21d2, Mbl2, Mbtps1, Mea1, Med1, Med13, Mepce, Mgat5, Mia2, Mif4gd, Mlf2, Mmp16,
Mplkip, Ms4a20, Ms4a6d, Mtres1, Myo6, Myt1, Ncbp3, Nebl, Nefl, Nf2, Nfat5, Nlgn1, Nme6, Nos2, Notch1, Nova1, Npas4, Npr3, Nrp2, Nsd1, Nt5c3b, Ntpcr, Odf2, Olfml1, Otud7b,
Padi2, Pah, Pak1, Pakap, Papolg, Pappa, Pcdh1, Pcgf5, Pde3b, Pds5b, Pdzd2, Per1, Phactr1, Phf1, Phox2b, Pih1d1, Pik3cb, Pitpnm2, Pknox1, Plin2, Plk2, Polr3d, Ppfibp2, Ppp1r11, Ppp1r14b,
Ppp2r3a, Prnp, Prpf38a, Prpf40b, Prpf4b, Prr9, Prx, Psmd11, Psmd3, Psrc1, Ptgfrn, Ptpn14, Ptpra, Ptprk, Pum2, Purg, Qki, R3hdm1, Ralgps1, Rarb, Rasip1, Rbm33, Rbms1, Relb, Reln,
Rfx4, Rfx7, Ripor2, Rlim, Rnf215, Robo1, Rprm, Rps6ka1, Rsrc2, Runx1t1, Rybp, Sap130, Saraf, Satb2, Sbspon, Scn3b, Sdf2, Serpina11, Sesn2, Sesn3, Sez6l2, Sf3b3, Sh3gl2, Slamf1, Slbp,
Slc10a3, Slc25a14, Slc36a1, Slc38a5, Slc39a1, Slc6a2, Slc7a4, Slc8a1, Slco3a1, Slco6c1, Smad4, Smarcc2, Snap23, Snx22, Sort1, Sp8, Spcs2, Spmip8, Spr, Srp68, Srsf1, St7, Stard7, Stat1, Stat2,
Stc1, Strbp, Stx3, Sv2a, Synpr, Syt1, Taf9b, Tanc2, Tasp1, Taz, Tbc1d19, Tbk1, Tcf3, Tdrkh, Tex15, Tex261, Tlcd5, Tmem115, Tmem120b, Tmem154, Tmem167, Tmem192, Tmem216, Tmem33, Tmem87b,
Tmod1, Tmod2, Tmt1b, Tnc, Tnrc6b, Top1, Traf3ip2, Traf6, Trappc8, Trerf1, Trim2, Tsr1, Ttyh1, Tut7, Tyrp1, Ubc, Ubl3, Ubqln3, Ubr1, Unc45b, Usp24, Usp3, Vasn, Vps54, Vwf,
Wdr47, Wtap, Wtip, Xirp2, Yeats4, Zbtb3, Zfp280d, Zfp367, Zfp532, Zfp553, Zfp617, Zfp91, Zfx, Zfyve1, Zmat3, Znrf3
